Organism: Homo sapiens
Source: Enrichr library Rummagene signatures
Set type: gene sets mined from supplementary tables of open-access papers
Resource: https://rummagene.com/

Labelled up (86):
- ACTR1A (actin related protein 1A)
- ADAM12 (ADAM metallopeptidase domain 12)
- AGTR1 (angiotensin II receptor type 1)
- AMOTL1 (angiomotin like 1)
- ARHGEF15 (Rho guanine nucleotide exchange factor 15)
- ATXN7L2 (ataxin 7 like 2)
- B3GNT7 (UDP-GlcNAc:betaGal beta-1,3-N-acetylglucosaminyltransferase 7)
- BMP2 (bone morphogenetic protein 2)
- BOLA1 (bolA family member 1)
- BZW2 (basic leucine zipper and W2 domains 2)
- CCDC85B (coiled-coil domain containing 85B)
- CDC42BPB (CDC42 binding protein kinase beta)
- CDKN2C (cyclin dependent kinase inhibitor 2C)
- CDR2L (cerebellar degeneration related protein 2 like)
- COL4A1 (collagen type IV alpha 1 chain)
- COL4A2 (collagen type IV alpha 2 chain)
- CRIP1 (cysteine rich protein 1)
- CSRP2 (cysteine and glycine rich protein 2)
- CYSLTR1 (cysteinyl leukotriene receptor 1)
- DEAF1 (DEAF1 transcription factor)
- DLGAP4 (DLG associated protein 4)
- DNAJC30 (DnaJ heat shock protein family (Hsp40) member C30)
- EDF1 (endothelial differentiation related factor 1)
- EGFL7 (EGF like domain multiple 7)
- EMP2 (epithelial membrane protein 2)
- ERG (ETS transcription factor ERG)
- EXOC3L2 (exocyst complex component 3 like 2)
- FBN1 (fibrillin 1)
- FOXS1 (forkhead box S1)
- FXYD5 (FXYD domain containing ion transport regulator 5)
- GABRE (gamma-aminobutyric acid type A receptor subunit epsilon)
- GJD3 (gap junction protein delta 3)
- GLB1 (galactosidase beta 1)
- GSTM1 (glutathione S-transferase mu 1)
- GSTM5 (glutathione S-transferase mu 5)
- ICMT (isoprenylcysteine carboxyl methyltransferase)
- ID3 (inhibitor of DNA binding 3)
- IL18BP (interleukin 18 binding protein)
- KBTBD7 (kelch repeat and BTB domain containing 7)
- KCNMB1 (potassium calcium-activated channel subfamily M regulatory beta subunit 1)
- KDELR2 (KDEL endoplasmic reticulum protein retention receptor 2)
- LFNG (LFNG O-fucosylpeptide 3-beta-N-acetylglucosaminyltransferase)
- LGALS3BP (galectin 3 binding protein)
- LIMS2 (LIM zinc finger domain containing 2)
- LYRM7 (LYR motif containing 7)
- MEF2A (myocyte enhancer factor 2A)
- MMRN2 (multimerin 2)
- MRPS14 (mitochondrial ribosomal protein S14)
- MRPS18A (mitochondrial ribosomal protein S18A)
- NHERF2 (NHERF family PDZ scaffold protein 2)
- NKIRAS2 (NFKB inhibitor interacting Ras like 2)
- NOSIP (nitric oxide synthase interacting protein)
- NRIP2 (nuclear receptor interacting protein 2)
- NRP1 (neuropilin 1)
- NUDT16L1 (nudix hydrolase 16 like 1)
- OLFML1 (olfactomedin like 1)
- ORMDL2 (ORMDL sphingolipid biosynthesis regulator 2)
- PEAR1 (platelet endothelial aggregation receptor 1)
- PGLS (6-phosphogluconolactonase)
- PPCDC (phosphopantothenoylcysteine decarboxylase)
- PRAF2 (PRA1 domain family member 2)
- RASIP1 (Ras interacting protein 1)
- RUSC1 (RUN and SH3 domain containing 1)
- SATB1 (SATB homeobox 1)
- SCAMP3 (secretory carrier membrane protein 3)
- SH3BP2 (SH3 domain binding protein 2)
- SLFN5 (schlafen family member 5)
- SLIT3 (slit guidance ligand 3)
- SNTB2 (syntrophin beta 2)
- SOX18 (SRY-box transcription factor 18)
- TASL (TLR adaptor interacting with endolysosomal SLC15A4)
- TCF15 (transcription factor 15)
- TMEM141 (transmembrane protein 141)
- TMEM160 (transmembrane protein 160)
- TMEM186 (transmembrane protein 186)
- TMSB10 (thymosin beta 10)
- TNFRSF4 (TNF receptor superfamily member 4)
- TNFSF12 (TNF superfamily member 12)
- TNFSF12-TNFSF13 (TNFSF12-TNFSF13 readthrough)
- TRIM2 (tripartite motif containing 2)
- TRPV2 (transient receptor potential cation channel subfamily V member 2)
- TSPO (translocator protein)
- ZEB1 (zinc finger E-box binding homeobox 1)
- ZFP90 (ZFP90 zinc finger protein)
- ZNF341 (zinc finger protein 341)
- ZNF398 (zinc finger protein 398)

Gene list: PMC8966267-12967 2022 3330 MOESM4 ESM.xlsx-genelist Up GFR-Gene
Study: PMC8966267
